Organism: Xenopus laevis
Source: Alliance of Genome Resources disease annotations
Evidence codes: IEA electronic annotation

Associated genes (1):
- aars1.L (alanyl-tRNA synthetase 1 L homeolog): implicated via orthology, IEA based on AARS1 (Hsa)

Disease: Charcot-Marie-Tooth disease axonal type 2N
A Charcot-Marie-Tooth disease type 2 that has material basis in heterozygous mutation in the AARS gene on chromosome 16q21.
Identifier: DOID:0110177
Synonyms: autosomal dominant Charcot-Marie-Tooth disease type 2N; axonal Charcot-Marie-Tooth disease, autosomal dominant, type 2N; axonal Charcot-Marie-Tooth neuropathy, type 2N; CMT2N
Parent terms: is a Charcot-Marie-Tooth disease type 2; is a autosomal dominant disease
